Gene list: Doctor diagnosed hayfever or allergic rhinitis 22126
Species: Homo sapiens
Database: Enrichr library UK Biobank GWAS v1
Set type: genes mapped to variants associated with a trait
Resource: https://www.ukbiobank.ac.uk/tag/gwas/

Genes (37):
TLR1, EYA2, RAD51B, COL11A2, LEMD2, AJAP1, FKBPL, SCAND3, OR2B6, SMARCE1, IL33R, TLR6, DDR1, OR12D3, FCER1A, BCL6, PTGER4, HLA-DQA1, MAPKAPK5, ITPKB, SLC25A46, CLEC16A, HLA-A, IL18R1, RORA,
WDR36, MICA, D2HGDH, EMSY, ABCB5, NEGR1, HLA-B, IL7R, JRKL, KRT24, C4B, IL33
